# aspartate-tRNA ligase activity

Organism: Bos taurus
Source: Gene Ontology annotations
Aspect: molecular function
Evidence codes: IBA biological aspect of ancestor; IEA electronic annotation; ISS sequence or structural similarity

Catalysis of the reaction: ATP + L-aspartate + tRNA(Asp) = AMP + diphosphate + L-aspartyl-tRNA(Asp).

Genes annotated directly (2):
- DARS1 (aspartyl-tRNA synthetase 1): enables, IEA; ISS; IBA
- DARS2 (aspartyl-tRNA synthetase 2, mitochondrial): enables, IEA; ISS; IBA

Identifier: GO:0004815
Synonyms: aspartyl-tRNA synthetase activity
Parent terms: is a aminoacyl-tRNA ligase activity
